Organism: Macaca mulatta
Source: Gene Ontology annotations
Aspect: biological process
Evidence codes: IEA electronic annotation; ISS sequence or structural similarity

Genes annotated directly (1):
- EGFR (epidermal growth factor receptor): involved in, IEA; ISS

Genes annotated directly: involved in, IEA (14):
RNF39, MYO1F, ZDHHC9, TRIM10, SYK, MARCHF5, SLC19A1, BTK, TAB1, TRIM69, PIKFYVE, MUL1, HERC5, KAT2A

GO term: positive regulation of cGAS/STING signaling pathway
Any process that activates or increases the frequency, rate or extent of of cGAS/STING signaling pathway.
Identifier: GO:0141111
Parent terms: is a regulation of cytoplasmic pattern recognition receptor signaling pathway; is a positive regulation of pattern recognition receptor signaling pathway; is a positive regulation of intracellular signal transduction
Regulates: positively regulates cGAS/STING signaling pathway
